Gene list: MARK1 human kinase ARCHS4 coexpression
Species: Homo sapiens
Database: Enrichr library ARCHS4 Kinases Coexp
Set type: genes whose expression correlates most with the named gene across public RNA-seq samples
Resource: http://amp.pharm.mssm.edu/archs4

Genes (299):
MCPH1, PGM2L1, EEA1, SYT1, DOCK7, SHC3, LCORL, PHACTR3, ROBO1, FAXC, ACTG1P1, ACTL6B, SNTG1, MPPED2, ADGRL3, TMEM108, RIMBP2, CADPS, CTNND2, LCOR, NRXN3, BEX1, ZNF704, PARP6, TTC3,
ADGRB3, GABRB3, GRIA2, GET1, ZNF382, EPHA7, KMT2E, ZNF791, RIMKLA, POU3F3, TSPYL4, WNK3, ZNF708, PTBP2, PNMA8A, AKAP9, MAF, NOVA1, DLG2, OCLM, UBE3A, BIRC6, MSANTD3-TMEFF1, AMER2, REEP1,
SEPTIN3, NAP1L3, EML1, PIK3C3, MMP16, PFN2, MAGI2, CCDC14, MGA, FEZ1, ATCAY, PANK1, KIAA0408, RP3-382I10.7, CXADR, VN1R84P, ELMOD1, POU3F2, ARSB, DYNAP, BEND5, BMS1P10, ARHGAP21, SOX11, ZC2HC1A,
PPIG, NUDT3, GRM7, SEC23B, DISP2, CELF4, SESTD1, LRRC7, ATL1, MAP2, MORF4L1, DNAAF9, KIF1B, MUC20P1, KDM5B, OSBPL9P4, SYNC, DIP2C, RP11-834C11.7, PAFAH1B3, NMNAT2, ZNF311, TUBB2A, BCLAF1, JAKMIP2,
CCDC88A, CDK5R1, CAMTA1, STMN1, SLC44A5, ROBO2, DNAH10OS, NREP, TTLL7, LHFPL3, SAMD8, SMU1, FNBP1L, PDZD9, ANKRD12, SYT13, CSRNP3, CTNNA2, BFAR, NEK1, GRM5, TBC1D32, DGKI, INPP5F, KIF21A,
TCEAL2, ZNF677, RP11-571F15.3, CRMP1, TCF4, SYBU, ARID4B, NSD3, AKAP6, GDAP1, APC, GNG2, RUNX1T1, ANKRD36, ZNF91, PGAP1, RBM18, NTRK3, HECTD2, ZNF275, SOX4, FAM229B, SCN3A, RP11-82O19.2, PKIA,
BTRC, CCDC82, VEZT, NCAM1, MAGI1, LRRC74BNL, TMEM35A, FZD3, TTBK2, PAK5, FOXG1, SVOP, MYEF2, GNAO1, MLLT11, XKR4, ZNF460, TMEM178B, PAICSP1, TNKS, NBEA, ZNF234, PTPRD, STOX2, FXYD6,
SYT11, MTND5P1, RTN1, DPYSL2, RP11-159F24.2, ABRAXAS2, PBX1, RP11-11M20.2, CTD-2554C21.2, BTF3L4, PMS2CL, SRGAP1, LRRC49, KCNAB1, APBB2, TRIM2, RP11-1109M24.7, MAPK10, ZNF536, KCNC2, ASTN1, ZNF608, SATB2, GRIA4, GLCCI1,
RP3-403A15.5, SCG3, STMN2, LINS1, MAPT, DLGAP1, DCLK1, MAP1B, TUBB2B, TUBA1A, ADD2, LIN7C, SCN2A, CHL1, CEP290, CEP170, PAK3, KIDINS220, ZNF253, EPHA5, KALRN, SLAIN1, CHCHD4P3, RAB3C, STOX1,
ZNF286B, CLHC1, CBX5, AF186192.5, GRIA1, INA, KIF3A, RBFOX2, ABI2, ATG13, ELAVL4, UBE2V2, GJC1, RUFY3, RP11-453E17.3, LANCL1, PLXNA4, TRO, FUT9, SNAP91, GALNT8, SORCS3, TMEM169, ZNF559, SETBP1,
SYT4, RUFY2, HMGB1P14, C18orf54, NSG2, MRPL35P3, BEX2, ANK2, NLGN4X, PCDHB10, TIA1, GSTA4, ELAVL2, ASXL3, RTN4, FSD1L, NNT, RAB41, GDAP1L1, PNMA2, RP11-574M7.2, TAF11, SIAH3, PCLO, PPM1L,
BRD3OS, LRIF1, GLRA2, MTMR7, ELP4, AUTS2, INSL4, ZNF292, IRGQ, SRGAP3, RFX3, MYT1L, ANKRD46, TMPOP2, DPYSL5, SCN3B, EIF4A1P10, ERBB4, CD200, BACH2, GRK4, ANKRD36B, LLNLF-187D8.1, DACT1
